histidine transport
Saccharomyces cerevisiae S288C, Gene Ontology annotations

The directed movement of histidine, 2-amino-3-(1H-imidazol-4-yl)propanoic acid, into, out of or within a cell, or between cells, by means of some agent such as a transporter or pore.

Identifier: GO:0015817
Parent terms: is a basic amino acid transport
Aspect: biological process
Evidence codes: IMP mutant phenotype

Genes annotated directly (1):
- HIP1 (histidine permease): involved in, IMP PMID:3905514; IMP PMID:5447432
